Organism: Homo sapiens
Source: Probes & Drugs

Targets (4):
- EGFR (epidermal growth factor receptor): biochemical pActivity 7.55
- PRKACG (protein kinase cAMP-activated catalytic subunit gamma): inhibitor; biochemical pActivity 6.11
- JAK2 (Janus kinase 2): inhibitor; biochemical pActivity 5.98
- ERBB2 (erb-b2 receptor tyrosine kinase 2): biochemical pActivity 7.75

Compound: GW576609A
